Gene list: nfkbie
Organism: Homo sapiens
Source: Harmonizome dataset GeneRIF Biological Term Annotations
Set type: biological term
Association: gene-biological term associations from literature-supported statements describing functions of genes
Measurement: association by literature curation
nuclear factor of kappa light polypeptide gene enhancer in B-cells inhibitor, epsilon. The protein encoded by this gene binds to components of NF-kappa-B, trapping the complex in the cytoplasm and preventing it from activating genes in the nucleus. Phosphorylation of the encoded protein targets it for destruction by the ubiquitin pathway, which activates NF-kappa-B by making it available to translocate to the nucleus. [provided by RefSeq, Sep 2011] (NCBI Entrez Gene Database, 4794)

Genes (3):
- GGT2P (gamma-glutamyltransferase 2, pseudogene)
- RTKN2 (rhotekin 2)
- NFKBIE (NFKB inhibitor epsilon)
